leptin receptor binding
Sus scrofa, Gene Ontology annotations

Binding to a leptin receptor.

Identifier: GO:1990460
Parent terms: is a signaling receptor binding
Aspect: molecular function
Evidence codes: IEA electronic annotation

Genes annotated directly (3):
- LEP (leptin): enables, IEA
- SNX1 (sorting nexin 1): enables, IEA
- SNX4 (sorting nexin 4): enables, IEA
